# L-aspartate transmembrane transporter activity

Organism: Homo sapiens
Source: Gene Ontology annotations
Aspect: molecular function
Evidence codes: IBA biological aspect of ancestor; IDA direct assay; IEA electronic annotation; ISS sequence or structural similarity; TAS traceable author statement

Enables the transfer of L-aspartate from one side of a membrane to the other. L-aspartate is the anion derived from aspartic acid.

Genes annotated directly (5):
- SLC1A5 (solute carrier family 1 member 5): enables, ISS; IBA; IEA
- UCP2 (uncoupling protein 2): enables, IDA PMID:24395786
- SLC1A4 (solute carrier family 1 member 4): enables, ISS; IBA; IEA
- SLC1A6 (solute carrier family 1 member 6): enables, IDA (occurs in plasma membrane) PMID:7791878; TAS PMID:7791878
- SLC1A1 (solute carrier family 1 member 1): enables, IDA (occurs in plasma membrane) PMID:7914198

Genes annotated directly: enables, IBA (4):
SLC25A12, SLC25A13, SLC25A18, SLC25A22

Identifier: GO:0015183
Parent terms: is a acidic amino acid transmembrane transporter activity; is a L-amino acid transmembrane transporter activity; is a C4-dicarboxylate transmembrane transporter activity
Child terms with annotated genes: aspartate:glutamate, proton antiporter activity (2)
